Disease: Advanced ossification of carpal bones
Species: Homo sapiens
Database: DisGeNET, all sources
UMLS: C1849292
Class: Finding

Score 0.1 to 0.3 (7):
PTH1R, SLC35D1, SETD2, XYLT1, SLC10A7, CANT1, B3GALT6
